# regulation of fatty acid biosynthetic process

Organism: Homo sapiens
Source: Gene Ontology annotations
Aspect: biological process
Evidence codes: IEA electronic annotation; IMP mutant phenotype; ISS sequence or structural similarity

Any process that modulates the frequency, rate or extent of the chemical reactions and pathways resulting in the formation of fatty acids, any of the aliphatic monocarboxylic acids that can be liberated by hydrolysis from naturally occurring fats and oils.

Genes annotated directly (4):
- GIP (gastric inhibitory polypeptide): involved in, IEA
- NME1 (NME/NM23 nucleoside diphosphate kinase 1): involved in, ISS; IEA
- PDK4 (pyruvate dehydrogenase kinase 4): involved in, IMP PMID:21852536; IEA
- EIF6 (eukaryotic translation initiation factor 6): involved in, ISS; IEA

Further genes annotated to more specific terms (54):
ERLIN1, MIR30C1, MLXIPL, MIR96, ELOVL5, KIF12, ACADVL, KAT2B, MIR204, MIR548P, NR1H2, PIBF1, EDN2, GPIHBP1, APOC2, FABP5, ERLIN2, BRCA1, CYP7A1, MIR185, CD74, MIR132, AVPR1A, ABCD1, APOA4,
APOA5, MIR182, MIR342, AVP, UBR4, PLAA, WDTC1, CEACAM1, SIRT1, APOC1, KLHL25, MID1IP1, TRIB3, PLA2G3, NR1H3, SIRT2, APOC3, SLC45A3, EDN1, DCAF5, ABCD2, ANGPTL4, MIR33A, COP1, LPGAT1,
MIR766, IL1B, ACADL, PTGS2

Identifier: GO:0042304
Synonyms: regulation of fatty acid anabolism; regulation of fatty acid biosynthesis; regulation of fatty acid formation; regulation of fatty acid synthesis
Parent terms: is a regulation of fatty acid metabolic process; is a regulation of lipid biosynthetic process
Regulates: regulates fatty acid biosynthetic process
Child terms with annotated genes: negative regulation of fatty acid biosynthetic process (27); positive regulation of fatty acid biosynthetic process (26); regulation of unsaturated fatty acid biosynthetic process (17)
